# abnormal dorsal root ganglion morphology

Organism: Mus musculus
Source: Mouse Genome Informatics, Mammalian Phenotype annotations of single-gene genotypes

any structural anomaly of a group of sensory nerve cell bodies located on the dorsal spinal roots within the vertebral column

Genes whose perturbation gives this phenotype (66):
- Vac14 (Vac14 homolog (S. cerevisiae)): Vac14<Gt(RRP155)Byg>/Vac14<Gt(RRP155)Byg> PMID:17956977
- Map3k12 (mitogen-activated protein kinase kinase kinase 12): Map3k12<tm1.1Lewc>/Map3k12<tm1.1Lewc> PMID:21893599
- Rb1 (RB transcriptional corepressor 1): Rb1<tm1Tyj>/Rb1<tm1Tyj> PMID:16449662; Rb1<tm1Brd>/Rb1<tm1Brd> PMID:1406932; Rb1<tm1Mlh>/Rb1<tm1Mlh> PMID:1406937; 4 more
- Slk (STE20-like kinase): Slk<Gt(BC0415)Wtsi>/Slk<Gt(BC0415)Wtsi> PMID:24868594
- Ntf3 (neurotrophin 3): Ntf3<tm1Jae>/Ntf3<tm1Jae> PMID:7514502; Ntf3<tm1Jae>/Ntf3<+> PMID:10188952; Ntf3<tm1Par>/Ntf3<tm1Par> PMID:19755105; 3 more
- Cd86 (CD86 antigen): Cd86<tm1Shr>/Cd86<tm1Shr> PMID:11535635
- Etv1 (ets variant 1): Etv1<tm1Tmj>/Etv1<tm1Tmj> PMID:11891988; Etv1<tm1Tmj>/Etv1<+> PMID:11891988; Etv1<tm2Tmj>/Etv1<tm2Tmj> PMID:11891988; 1 more
- Numb (NUMB endocytic adaptor protein): Numb<tm1.1Zili>/Numb<tm1.1Zili> PMID:11412999
- Kmt2a (lysine (K)-specific methyltransferase 2A): Kmt2a<tm1Vss>/Kmt2a<+> PMID:11536426
- Ndn (necdin, MAGE family member): Ndn<tm1Ky>/Ndn<+> PMID:16049186; Ndn<tm1.1Mus>/Ndn<+> PMID:17116257
- Uncx (UNC homeobox): Uncx<tm1Akis>/Uncx<tm1Akis> PMID:10804169; Uncx<tm1Pgr>/Uncx<tm1Pgr> PMID:10804168
- Shc2 (SHC (Src homology 2 domain containing) transforming protein 2): Shc2<tm1Paw>/Shc2<tm1Paw> PMID:11163269
- Nrp1 (neuropilin 1): Nrp1<tm1Ddg>/Nrp1<tm1Ddg> PMID:12852851
- Uchl1 (ubiquitin carboxy-terminal hydrolase L1): Uchl1<gad>/Uchl1<gad> PMID:11555633
- Bax (BCL2-associated X protein): Bax<tm1Sjk>/Bax<tm1Sjk> PMID:15836427; Bax<tm1Sjk>/Bax<tm1Sjk> PMID:12741988
- Ngf (nerve growth factor): Ngf<tm1Gne>/Ngf<tm1Gne> PMID:19755105
- Noto (notochord homeobox): Noto<tc>/Noto<tc> PMID:13837681
- Traf4 (TNF receptor associated factor 4): Traf4<tm1Mrio>/Traf4<tm1Mrio> PMID:11943846
- Npr2 (natriuretic peptide receptor 2): Npr2<tm1Fgr>/Npr2<tm1Fgr> PMID:24431432
- Islr2 (immunoglobulin superfamily containing leucine-rich repeat 2): Islr2<tm1.1Ddg>/Islr2<tm1.1Ddg> PMID:19755105
- Erbb2 (erb-b2 receptor tyrosine kinase 2): Erbb2<tm1Gne>/Erbb2<tm1Gne> PMID:9362461
- Cacna1s (calcium channel, voltage-dependent, L type, alpha 1S subunit): Cacna1s<mdg>/Cacna1s<mdg> PMID:14300096
- Tcof1 (treacle ribosome biogenesis factor 1): Tcof1<tm1Mjd>/Tcof1<+> PMID:15042714
- Olig2 (oligodendrocyte transcription factor 2): Olig2<tm1(cre/Esr1*)Htak>/Olig2<tm1(cre/Esr1*)Htak> PMID:22318233
- Trappc9 (trafficking protein particle complex 9): Trappc9<tm1a(EUCOMM)Wtsi>/Trappc9<tm1a(EUCOMM)Wtsi>
- Pikfyve (phosphoinositide kinase, FYVE type zinc finger containing): Pikfyve<Gt(AT0926)Wtsi>/Pikfyve<Gt(AT0926)Wtsi> PMID:23047693
- Sox10 (SRY (sex determining region Y)-box 10): Sox10<tm6(Sox100B)Weg>/Sox10<tm6(Sox100B)Weg> PMID:20144603; Sox10<tm1Weg>/Sox10<tm1Weg> PMID:11156606; Sox10<Dom>/Sox10<Dom> PMID:11156606
- Glrb (glycine receptor, beta subunit): Glrb<spa>/Glrb<spa> PMID:4323808
- Sema3a (sema domain, immunoglobulin domain (Ig), short basic domain, secreted, (semaphorin) 3A): Sema3a<tm1.1Tyag>/Sema3a<tm1.1Tyag> PMID:9331345
- Neurog2 (neurogenin 2): Neurog2<tm1Fgu>/Neurog2<tm1Fgu> PMID:11825874
- Rab23 (RAB23, member RAS oncogene family): Rab23<opb>/Rab23<opb> PMID:7720556
- Lgals1 (lectin, galactose binding, soluble 1): Lgals1<tm1Rob>/Lgals1<tm1Rob> PMID:15733626
- Dynlrb1 (dynein light chain roadblock-type 1): Dynlrb1<tm1a(EUCOMM)Wtsi>/Dynlrb1<+> PMID:32088381
- Egfr (epidermal growth factor receptor): Egfr<tm1.1Dwt>/Egfr<tm1.1Dwt> PMID:18830272
- Osm (oncostatin M): Osm<tm1Ymo>/Osm<tm1Ymo> PMID:14985435
- Pmp22 (peripheral myelin protein 22): Pmp22<Tr-J>/Pmp22<+> PMID:9147228
- Tulp3 (TUB like protein 3): Tulp3<tm1Jng>/Tulp3<tm1Jng> PMID:11406614
- Zic2 (zinc finger protein of the cerebellum 2): Zic2<tm1Jaru>/Zic2<tm1Jaru> PMID:10677508
- Erbb3 (erb-b2 receptor tyrosine kinase 3): Erbb3<tm1Cbm>/Erbb3<tm1Cbm> PMID:9338783; Erbb3<tm2Cbm>/Erbb3<tm2Cbm> PMID:9338783; Erbb3<m3329Ddg>/Erbb3<m3329Ddg>; 1 more
- Nrg1 (neuregulin 1): Nrg1<tm1Gne>/Nrg1<tm1Gne> PMID:9362461
- Hoxb13 (homeobox B13): Hoxb13<tm2Mrc>/Hoxb13<tm2Mrc> PMID:12679105; Hoxb13<tm1Mrc>/Hoxb13<tm1Mrc> PMID:12679105; Hoxb13<tm3Mrc>/Hoxb13<tm3Mrc> PMID:12679105; 1 more
- Nefl (neurofilament, light polypeptide): Nefl<tm2.1Liem>/Nefl<+> PMID:25552649
- Fkbp8 (FK506 binding protein 8): Fkbp8<tm1Kei>/Fkbp8<tm1Kei> PMID:18459960
- Abcd2 (ATP-binding cassette, sub-family D member 2): Abcd2<tm1Apuj>/Abcd2<tm1Apuj> PMID:16223892
- Nsun2 (NOL1/NOP2/Sun domain family member 2): Nsun2<tm1a(EUCOMM)Wtsi>/Nsun2<tm1a(EUCOMM)Wtsi>
- Ngfr (nerve growth factor receptor (TNFR superfamily, member 16)): Ngfr<tm1Jae>/Ngfr<tm1Jae> PMID:10188952
- Lemd2 (LEM domain containing 2): Lemd2<Gt(DD0639)Wtsi>/Lemd2<Gt(DD0639)Wtsi> PMID:25790465
- Pax3 (paired box 3): Pax3<Sp>/Pax3<Sp>; Pax3<Sp-d>/Pax3<Sp-d> PMID:2763211; Pax3<tm1Buck>/Pax3<tm1Buck> PMID:21512107; 2 more
- Lifr (LIF receptor alpha): Lifr<tm1Imx>/Lifr<tm1Imx> PMID:7789261
- Hoxb8 (homeobox B8): Hoxb8<tm1.1Jdes>/Hoxb8<tm1.1Jdes> PMID:10559485; Hoxb8<tm1.1Jdes>/Hoxb8<+> PMID:10559485; Hoxb8<tm1Jdes>/Hoxb8<tm1Jdes> PMID:10559485
- Bdnf (brain derived neurotrophic factor): Bdnf<tm1Par>/Bdnf<tm1Par> PMID:10681461
- Egr3 (early growth response 3): Egr3<tm1Jmi>/Egr3<tm1Jmi> PMID:9731539
- Dst (dystonin): Dst<Tg4>/Dst<Tg4> PMID:9618216; Dst<dt-27J>/Dst<dt-27J> PMID:12859670; Dst<Tg4>/Dst<Tg4> PMID:24381311
- Trp53bp2 (transformation related protein 53 binding protein 2): Trp53bp2<tm1Xlu>/Trp53bp2<tm1Xlu> PMID:27447114
- Hrk (harakiri, BCL2 interacting protein (contains only BH3 domain)): Hrk<tm1Ast>/Hrk<tm1Ast> PMID:17535852
- Ntf5 (neurotrophin 5): Ntf5<tm1Par>/Ntf5<tm1Par> PMID:10681461
- Rap1gds1 (RAP1, GTP-GDP dissociation stimulator 1): Rap1gds1<tm1Ytk>/Rap1gds1<tm1Ytk> PMID:10793158
- Psap (prosaposin): Psap<tm1Suz>/Psap<tm1Suz> PMID:9678511; Psap<tm3.1Ggb>/Psap<tm3.1Ggb> PMID:20015957
- Dll3 (delta like canonical Notch ligand 3): Dll3<pu>/Dll3<pu> PMID:9662403; Dll3<tm1Rbe>/Dll3<tm1Rbe> PMID:11923214
- Elp1 (elongator complex protein 1): Elp1<tm1.2Id>/Elp1<tm1.2Id> PMID:22922231; Elp1<tm1.1Id>/Elp1<tm1.2Id> PMID:22922231
- Camsap3 (calmodulin regulated spectrin-associated protein family, member 3): Camsap3<tm1a(EUCOMM)Wtsi>/Camsap3<tm1a(EUCOMM)Wtsi>
- m574Ddg: m574Ddg/m574Ddg PMID:20410128
- Uchl3 (ubiquitin carboxyl-terminal esterase L3 (ubiquitin thiolesterase)): Uchl3<tm1Tilg>/Uchl3<tm1Tilg> PMID:11555633
- Gdap1 (ganglioside-induced differentiation-associated-protein 1): Gdap1<tm1.2Geno>/Gdap1<tm1.2Geno> PMID:25860513
- Avil (advillin): Avil<tm2(cre)Fawa>/Avil<tm2(cre)Fawa> PMID:30126982
- Pou4f1 (POU domain, class 4, transcription factor 1): Pou4f1<tm2Dsl>/Pou4f1<tm2Dsl> PMID:15194866

Further genes annotated to more specific terms (39):
Bcl2 Chtop Cited2 Crim1 Dll1 Dock3 Gabbr1 Gal Galr2 Gas2l2 Gbx1 Gdf15 Gdnf Gt(ROSA)26Sor H13 Lfng Lrp6 Ltap1 Mesp2 Msgn1 Mycn Nmnat2 Nrarp Ntrk1 Ntrk2
Ntrk3 Pdpk1 Polb Prdm12 Psen1 Psph Rpgrip1l Runx3 Sh3pxd2a Tbx18 tor Vcl Vps54 Zfp106

Identifier: MP:0000961
Synonyms: abnormal spinal ganglion morphology
Parent terms: is a abnormal sensory ganglion morphology
Child terms with annotated genes: disorganized dorsal root ganglion (7); fused dorsal root ganglion (16); small dorsal root ganglion (24); abnormal proprioceptive neuron morphology (9); abnormal lumbar dorsal root ganglion morphology (15); absent dorsal root ganglion (4); enlarged dorsal root ganglion (1); dorsal root ganglion degeneration (4); abnormal dorsal root ganglion topology (1)
